Organism: Homo sapiens
Source: miEAA, NPInter mature

microRNAs (21):
- hsa-miR-122-3p
- hsa-miR-125b-2-3p
- hsa-miR-1266-5p
- hsa-miR-1321
- hsa-miR-148a-3p
- hsa-miR-148b-3p
- hsa-miR-150-3p
- hsa-miR-153-3p
- hsa-miR-181a-3p
- hsa-miR-181b-5p
- hsa-miR-181c-3p
- hsa-miR-181d-5p
- hsa-miR-21-3p
- hsa-miR-342-3p
- hsa-miR-370-3p
- hsa-miR-377-3p
- hsa-miR-4270
- hsa-miR-568
- hsa-miR-592
- hsa-miR-597-5p
- hsa-miR-873-5p

microRNA set: TOE1
